DAP3 (Homo sapiens): relations recorded in curated interaction databases

DAP3 interacts with ABT1 (BioGRID) [PMID 33961781]; ACAD9 (BioGRID) [PMID 32877691]; ADARB1 (BioGRID) [PMID 33961781]; AHR (BioGRID/HPRD) [PMID 10903152]; ALYREF (IntAct/BioGRID) [PMID 30833792]; AMOT (IntAct/BioGRID) [PMID 24981860]; AMOTL1 (BioGRID) [PMID 24981860]; AP3D1 (IntAct/BioGRID) [PMID 26496610]; APOBEC3D (BioGRID) [PMID 33961781]; AR (BioGRID/HPRD) [PMID 10903152]; ARMC8 (BioGRID) [PMID 29911972]; ATAD3A (IntAct) [PMID 22453275]; ATAD3B (IntAct) [PMID 22453275]; AUH (BioGRID) [PMID 32877691]; AURKAIP1 (IntAct/BioGRID) [PMID 28514442, 29568061, 32737313, 33961781]; AXL (IntAct/BioGRID) [PMID 35384245]; BAP1 (BioGRID) [PMID 35446349]; BHLHA15 (IntAct/BioGRID) [PMID 28514442, 33961781]; BIRC3 (BioGRID) [PMID 30948266]; BRD7 (BioGRID) [PMID 30940648]; BTRC (BioGRID) [PMID 25900982]; C1QBP (BioGRID) [PMID 22904065, 32877691]; C8orf82 (BioGRID) [PMID 32877691]; C9orf78 (BioGRID) [PMID 35241646]; CAPZB (BioGRID) [PMID 35271311].
DAP3 interacts with CBX6 (BioGRID) [PMID 33961781]; CCDC59 (IntAct/BioGRID) [PMID 28514442]; CCDC90B (BioGRID) [PMID 32877691]; CCNF (BioGRID) [PMID 36114006]; CELF1 (BioGRID) [PMID 29395067]; CEP250 (BioGRID) [PMID 23443559]; CFTR (IntAct/BioGRID) [PMID 26618866, 36012204]; CGAS (BioGRID) [PMID 30471916]; CHCHD1 (IntAct/BioGRID) [PMID 32737313, 32877691]; CHMP4C (BioGRID) [PMID 31586073]; CLPB (BioGRID) [PMID 32877691]; CLPP (BioGRID) [PMID 32628020]; CNBP (IntAct/BioGRID) [PMID 17353931]; COL4A5 (IntAct/BioGRID) [PMID 26496610]; COPS5 (BioGRID) [PMID 31950832]; COX15 (BioGRID) [PMID 32877691]; COX4I1 (BioGRID) [PMID 34079125]; COX5A (BioGRID) [PMID 22939629]; CRYZ (BioGRID) [PMID 32877691]; CS (BioGRID) [PMID 32877691]; CSNK1D (IntAct/BioGRID) [PMID 26496610]; CTCF (BioGRID) [PMID 35271311]; CUL3 (BioGRID) [PMID 35563538]; DAZL (BioGRID) [PMID 29395067]; DDRGK1 (BioGRID) [PMID 32807901].
DAP3 interacts with DDX28 (BioGRID) [PMID 32877691]; DHX30 (BioGRID) [PMID 32877691]; DLD (IntAct/BioGRID) [PMID 29128334]; DNAJA3 (BioGRID) [PMID 33957083]; DNAJC15 (BioGRID) [PMID 33957083]; DNAJC19 (BioGRID) [PMID 33957083]; DNAJC21 (BioGRID) [PMID 33957083]; DNAJC28 (BioGRID) [PMID 33957083]; DNAJC30 (BioGRID) [PMID 33957083]; DNAJC4 (BioGRID) [PMID 33957083]; DUSP1 (IntAct/BioGRID) [PMID 31980649]; DUSP11 (BioGRID) [PMID 27432908]; DYRK2 (BioGRID) [PMID 19287380]; E4F1 (IntAct/BioGRID) [PMID 28514442, 33961781]; EFTUD2 (BioGRID) [PMID 28515276]; EIF4A3 (BioGRID) [PMID 29395067]; ELAVL1 (BioGRID) [PMID 29395067]; ERAL1 (IntAct/BioGRID) [PMID 20604745, 33961781]; ESR1 (IntAct/BioGRID) [PMID 10903152, 21182203]; ESR2 (BioGRID) [PMID 10903152, 29509190]; EXD2 (BioGRID) [PMID 32877691]; FADD (BioGRID/HPRD) [PMID 11376335, 11753396]; FAM120A (BioGRID) [PMID 33961781]; FASTKD2 (BioGRID) [PMID 32877691]; FASTKD3 (IntAct/BioGRID) [PMID 20869947, 32877691].
DAP3 interacts with FASTKD5 (BioGRID) [PMID 32877691]; FBXW11 (BioGRID) [PMID 25332235, 25900982]; FBXW7 (BioGRID) [PMID 33658012]; FGF8 (IntAct/BioGRID) [PMID 28514442, 33961781]; FHIP1B (IntAct) [PMID 34882091]; FIP1L1 (BioGRID) [PMID 35831314]; FUBP3 (BioGRID) [PMID 29395067]; FUS (IntAct) [PMID 27460707]; FZR1 (BioGRID) [PMID 33306668]; GABARAP (IntAct) [PMID 20562859]; GABARAPL2 (IntAct) [PMID 20562859]; GADD45GIP1 (IntAct) [PMID 32737313]; GATD3 (BioGRID) [PMID 32877691]; GFM1 (IntAct/BioGRID) [PMID 32737313, 32877691]; GFM2 (BioGRID) [PMID 32877691]; GLI4 (BioGRID) [PMID 33961781]; GRHL1 (IntAct) [PMID 35013237]; GRSF1 (BioGRID) [PMID 23473034, 29395067, 32877691]; H1-7 (BioGRID) [PMID 33961781]; H2AB2 (BioGRID) [PMID 33961781]; H2AB3 (BioGRID) [PMID 33961781]; H2AC11 (BioGRID) [PMID 33961781]; H2AC13 (BioGRID) [PMID 33961781]; H2AC15 (BioGRID) [PMID 33961781]; H2AC16 (BioGRID) [PMID 33961781].
DAP3 interacts with H2AC17 (BioGRID) [PMID 33961781]; H2AC4 (BioGRID) [PMID 33961781]; H2AC8 (BioGRID) [PMID 33961781]; H3C1 (BioGRID) [PMID 36089195]; H3C10 (BioGRID) [PMID 36089195]; H3C11 (BioGRID) [PMID 36089195]; H3C12 (BioGRID) [PMID 36089195]; H3C2 (BioGRID) [PMID 36089195]; H3C3 (BioGRID) [PMID 36089195]; H3C4 (BioGRID) [PMID 36089195]; H3C6 (BioGRID) [PMID 36089195]; H3C7 (BioGRID) [PMID 36089195]; H3C8 (BioGRID) [PMID 36089195]; HABP4 (BioGRID) [PMID 28695742]; HAUS2 (BioGRID) [PMID 23443559]; HEXIM1 (BioGRID) [PMID 29845934]; HIF1A (BioGRID/HPRD) [PMID 10903152]; HINT2 (BioGRID) [PMID 32877691]; HMGB1 (IntAct/BioGRID) [PMID 29721183]; HNRNPA1 (IntAct/BioGRID) [PMID 25324306, 26186194, 28514442, 33961781]; HNRNPD (BioGRID) [PMID 35271311]; HNRNPL (BioGRID) [PMID 35271311]; HNRNPU (IntAct/BioGRID) [PMID 26496610, 33961781, 35271311]; HSCB (BioGRID) [PMID 33957083]; HSP90AA1 (BioGRID/HPRD) [PMID 10903152].
DAP3 interacts with HSPA1A (BioGRID) [PMID 32687490]; HSPA1B (BioGRID) [PMID 32687490]; HSPA7 (BioGRID) [PMID 32687490]; HSPA9 (BioGRID) [PMID 33957083]; HSPD1 (IntAct/BioGRID) [PMID 29568061]; IGF2BP1 (BioGRID) [PMID 29395067, 35271311]; IGF2BP2 (BioGRID) [PMID 29395067]; IKBKG (IntAct) [PMID 14743216]; ILF3 (BioGRID) [PMID 29395067]; IMMP2L (IntAct/BioGRID) [PMID 31617661]; JUN (IntAct) [PMID 25609649]; KLF12 (IntAct/BioGRID) [PMID 35140242]; KLF15 (IntAct/BioGRID) [PMID 35140242]; KLF16 (IntAct/BioGRID) [PMID 35140242]; KLF4 (IntAct/BioGRID) [PMID 35140242]; L1TD1 (IntAct) [PMID 25702638]; LARP7 (BioGRID) [PMID 26725010, 29845934]; LHX2 (IntAct/BioGRID) [PMID 35140242]; LIN28A (IntAct/BioGRID) [PMID 33961781, 34816099]; LONP1 (BioGRID) [PMID 32877691]; LRPPRC (BioGRID) [PMID 32877691]; LRRK2 (IntAct) [PMID 31046837]; LSM14A (BioGRID) [PMID 35271311]; LYST (IntAct/BioGRID) [PMID 26496610]; MAFB (BioGRID) [PMID 31822558].
DAP3 interacts with MAGEA1 (IntAct/BioGRID) [PMID 26496610]; MALAT1 (BioGRID) [PMID 28973437]; MAP1LC3A (IntAct) [PMID 20562859]; MAP1LC3B (IntAct) [PMID 20562859]; MAP4K3 (BioGRID) [PMID 32640226]; MAST1 (IntAct/BioGRID) [PMID 32707033]; MAX (BIND) [PMID 12808131]; MBNL1 (IntAct/BioGRID) [PMID 26496610]; MCAT (BioGRID) [PMID 33961781]; MCU (BioGRID) [PMID 32877691]; MCUB (BioGRID) [PMID 32877691]; MCUR1 (BioGRID) [PMID 32877691]; MDH2 (BioGRID) [PMID 32877691]; MEPCE (BioGRID) [PMID 29845934]; METTL15 (BioGRID) [PMID 32877691]; METTL17 (BioGRID) [PMID 32877691]; MEX3B (BioGRID) [PMID 29395067]; MEX3C (IntAct) [PMID 22863774]; MGST3 (IntAct) [PMID 29568061]; MOV10 (BioGRID) [PMID 29395067]; MRM1 (BioGRID) [PMID 29568061]; MRPL10 (IntAct) [PMID 32737313]; MRPL11 (IntAct/BioGRID) [PMID 32737313, 32877691]; MRPL12 (IntAct) [PMID 20186120, 32737313]; MRPL13 (IntAct) [PMID 32737313].
DAP3 interacts with MRPL14 (IntAct) [PMID 32737313]; MRPL15 (IntAct) [PMID 32737313]; MRPL16 (IntAct) [PMID 32737313]; MRPL17 (IntAct) [PMID 32737313]; MRPL19 (IntAct) [PMID 32737313]; MRPL2 (IntAct/BioGRID) [PMID 32737313, 33961781]; MRPL20 (IntAct) [PMID 20186120, 32737313]; MRPL21 (IntAct) [PMID 32737313]; MRPL23 (IntAct) [PMID 32737313]; MRPL24 (IntAct) [PMID 32737313]; MRPL27 (IntAct) [PMID 32737313]; MRPL28 (IntAct) [PMID 32737313]; MRPL3 (IntAct) [PMID 20186120, 32737313]; MRPL30 (IntAct) [PMID 32737313]; MRPL32 (IntAct) [PMID 32737313]; MRPL33 (IntAct) [PMID 32737313]; MRPL34 (IntAct) [PMID 32737313]; MRPL35 (IntAct) [PMID 32737313]; MRPL36 (IntAct) [PMID 32737313]; MRPL37 (IntAct) [PMID 32737313]; MRPL38 (IntAct) [PMID 32737313]; MRPL39 (IntAct) [PMID 32737313]; MRPL4 (IntAct) [PMID 32737313]; MRPL40 (IntAct) [PMID 32737313]; MRPL41 (IntAct) [PMID 32737313].
DAP3 interacts with MRPL42 (IntAct) [PMID 32737313]; MRPL43 (IntAct) [PMID 32737313]; MRPL44 (IntAct) [PMID 32737313]; MRPL45 (IntAct) [PMID 32737313]; MRPL46 (IntAct) [PMID 32737313]; MRPL47 (IntAct) [PMID 32737313]; MRPL48 (IntAct) [PMID 32737313]; MRPL49 (IntAct) [PMID 32737313]; MRPL50 (IntAct) [PMID 32737313]; MRPL51 (IntAct) [PMID 32737313]; MRPL53 (IntAct) [PMID 32737313]; MRPL54 (IntAct) [PMID 32737313]; MRPL55 (IntAct) [PMID 32737313]; MRPL57 (IntAct) [PMID 32737313]; MRPL58 (IntAct/BioGRID) [PMID 20186120, 23892058, 32737313, 32877691]; MRPL9 (IntAct) [PMID 32737313]; MRPS10 (IntAct/BioGRID) [PMID 24981860, 26186194, 28514442, 32737313, 33961781]; MRPS11 (IntAct/BioGRID) [PMID 26496610, 28514442, 32737313, 33961781]; MRPS12 (IntAct/BioGRID) [PMID 32737313, 32877691]; MRPS14 (IntAct/BioGRID) [PMID 24981860, 32737313]; MRPS15 (IntAct/BioGRID) [PMID 28514442, 32737313, 33961781]; MRPS16 (IntAct) [PMID 32737313]; MRPS17 (IntAct/BioGRID) [PMID 32737313, 33961781]; MRPS18A (IntAct) [PMID 32737313]; MRPS18B (IntAct/BioGRID) [PMID 26344197, 32737313, 33961781].
DAP3 interacts with MRPS18C (IntAct/BioGRID) [PMID 32737313, 33961781]; MRPS2 (IntAct/BioGRID) [PMID 24981860, 26344197, 32737313, 33961781]; MRPS21 (IntAct) [PMID 32737313]; MRPS22 (IntAct/BioGRID) [PMID 26344197, 32737313]; MRPS23 (IntAct/BioGRID) [PMID 24981860, 26344197, 32737313, 33961781]; MRPS24 (IntAct/BioGRID) [PMID 24981860, 32737313, 33961781]; MRPS25 (IntAct/BioGRID) [PMID 32737313, 33961781]; MRPS26 (IntAct/BioGRID) [PMID 20604745, 32737313, 32877691, 33961781]; MRPS27 (IntAct/BioGRID) [PMID 20186120, 22939629, 28514442, 32737313, 33961781]; MRPS28 (IntAct/BioGRID) [PMID 24981860, 26344197, 32737313]; MRPS30 (IntAct) [PMID 32737313]; MRPS31 (IntAct/BioGRID) [PMID 24981860, 26186194, 26344197, 28514442, 32737313, 33961781]; MRPS33 (IntAct) [PMID 32737313]; MRPS34 (IntAct/BioGRID) [PMID 28514442, 32737313, 33961781]; MRPS35 (IntAct/BioGRID) [PMID 24981860, 26186194, 26344197, 28514442, 30021884, 32737313 and 1 more]; MRPS5 (IntAct/BioGRID) [PMID 26186194, 26344197, 28514442, 32737313]; MRPS6 (IntAct/BioGRID) [PMID 32737313, 33961781]; MRPS7 (IntAct/BioGRID) [PMID 32737313, 33961781]; MRPS9 (IntAct/BioGRID) [PMID 24981860, 26344197, 32737313, 33961781]; MRRF (BioGRID) [PMID 32877691]; MTERF3 (BioGRID) [PMID 32877691]; MTFMT (BioGRID) [PMID 32877691]; MTG1 (BioGRID) [PMID 32877691]; MTG2 (BioGRID) [PMID 32877691]; MTIF2 (BioGRID) [PMID 26186194, 32877691].
DAP3 interacts with MTIF3 (BioGRID) [PMID 32877691]; MTNAP1 (BioGRID) [PMID 32877691]; MTRES1 (BioGRID) [PMID 32877691]; MTRF1 (BioGRID) [PMID 32877691]; MTRF1L (BioGRID) [PMID 32877691]; MTRFR (BioGRID) [PMID 32877691]; MYC (BIND/BioGRID) [PMID 12808131, 35013218]; MYCN (BioGRID) [PMID 35013218]; NCL (BioGRID) [PMID 27049334]; NEIL1 (BioGRID) [PMID 33961781]; NFKB2 (IntAct) [PMID 14743216]; NGRN (BioGRID) [PMID 32877691]; NOA1 (IntAct) [PMID 19103604]; NOP53 (IntAct/BioGRID) [PMID 28514442]; NR2C2 (BioGRID) [PMID 30463901]; NR3C1 (BioGRID/HPRD) [PMID 10903152, 12099703, 31182584]; NTRK1 (BioGRID) [PMID 25921289]; NXF1 (BioGRID) [PMID 29395067]; OTC (BioGRID) [PMID 32877691]; PDK1 (IntAct/BioGRID) [PMID 29568061]; PGR (BioGRID) [PMID 10903152]; PLEKHA4 (BioGRID) [PMID 31091453]; PMPCA (BioGRID) [PMID 32877691]; PMPCB (BioGRID) [PMID 32877691]; PNMA6A (IntAct/BioGRID) [PMID 26186194, 28514442, 33961781].
DAP3 interacts with POC1A (IntAct/BioGRID) [PMID 26496610]; PPARA (BioGRID/HPRD) [PMID 10903152]; PPM1G (BioGRID) [PMID 35271311]; PPP1R15A (IntAct) [PMID 29109149]; PRKCI (IntAct/BioGRID) [PMID 31980649]; PRKN (BioGRID) [PMID 24244333, 35256949, 35509820]; PRNP (BioGRID) [PMID 36543142]; PRR3 (BioGRID) [PMID 33961781]; PRRC2A (BioGRID) [PMID 29395067]; PTCD3 (IntAct/BioGRID) [PMID 24981860, 26344197, 32737313]; PTEN (BioGRID) [PMID 31685992]; PYCR1 (IntAct/BioGRID) [PMID 26496610]; PYHIN1 (BioGRID) [PMID 28077445]; RAD18 (BioGRID) [PMID 31076518]; RBM3 (BioGRID) [PMID 26472337]; RBM39 (BioGRID) [PMID 28302793, 35271311]; RBMS1 (BioGRID) [PMID 29395067]; RBMS2 (BioGRID) [PMID 33961781]; RBMS3 (BioGRID) [PMID 33961781]; RC3H1 (BioGRID) [PMID 30209976]; RC3H2 (BioGRID) [PMID 30209976]; RCHY1 (BioGRID) [PMID 34091597]; RECQL4 (BioGRID) [PMID 29229926]; RHOG (BioGRID) [PMID 31871319]; RIGI (BioGRID) [PMID 32513696].
DAP3 interacts with RIOK1 (BioGRID) [PMID 21081503]; RMND1 (BioGRID) [PMID 32877691]; RNF11 (BioGRID) [PMID 31985874]; RNF8 (BioGRID) [PMID 35831895]; RPL10 (BioGRID) [PMID 33961781]; RPL13 (BioGRID) [PMID 33961781]; RPL17 (BioGRID) [PMID 33961781]; RPL19 (BioGRID) [PMID 33961781]; RPL26 (BioGRID) [PMID 33961781]; RPL35 (BioGRID) [PMID 33961781]; RPL4 (BioGRID) [PMID 33961781]; RPL6 (IntAct/BioGRID) [PMID 26186194, 28514442]; RPS6 (IntAct/BioGRID) [PMID 29568061]; RPS8 (BioGRID) [PMID 26186194, 33961781]; RPS9 (BioGRID) [PMID 33961781]; RPUSD3 (BioGRID) [PMID 32877691]; RPUSD4 (BioGRID) [PMID 32877691]; RRS1 (IntAct/BioGRID) [PMID 28514442, 33961781]; SERBP1 (BioGRID) [PMID 28695742]; SIRT4 (IntAct) [PMID 25525879]; SLC25A21-AS1 (BioGRID) [PMID 36717926]; SLC25A51 (BioGRID) [PMID 32877691]; SLIRP (BioGRID) [PMID 32877691]; SMG7 (BioGRID) [PMID 29395067]; SMURF1 (BioGRID) [PMID 34662580].
DAP3 interacts with SNAI1 (BioGRID) [PMID 29331416]; SNRNP70 (IntAct/BioGRID) [PMID 28514442, 29802200]; SOX15 (IntAct/BioGRID) [PMID 35140242]; SOX2 (IntAct/BioGRID) [PMID 23667531, 34732716, 35140242]; SP100 (BioGRID) [PMID 31753913]; SP110 (BioGRID) [PMID 31753913]; SP7 (IntAct/BioGRID) [PMID 35140242]; SQSTM1 (BioGRID) [PMID 30581152]; SRP14 (BioGRID) [PMID 33961781]; SRSF3 (BioGRID) [PMID 33961781]; SRSF4 (BioGRID) [PMID 33961781]; SRSF5 (BioGRID) [PMID 33961781]; SRSF6 (BioGRID) [PMID 33961781]; SRSF7 (BioGRID) [PMID 33961781]; SSBP1 (IntAct/BioGRID) [PMID 22453275, 32877691]; STOML2 (BioGRID) [PMID 22939629]; SURF1 (BioGRID) [PMID 32877691]; SURF6 (BioGRID) [PMID 33961781]; SYNCRIP (BioGRID) [PMID 29395067]; TACO1 (BioGRID) [PMID 32877691]; TAF1 (BIND) [PMID 12808131]; TARDBP (BioGRID) [PMID 20020773]; TBRG4 (BioGRID) [PMID 32877691]; TCF7L2 (IntAct/BioGRID) [PMID 30833792]; TEFM (BioGRID) [PMID 32877691].
DAP3 interacts with TFAM (IntAct/BioGRID) [PMID 22453275, 32877691]; TGOLN2 (IntAct/BioGRID) [PMID 29568061]; THRA (BioGRID) [PMID 10903152]; TIMM29 (BioGRID) [PMID 32877691]; TLX2 (IntAct/BioGRID) [PMID 35140242]; TLX3 (IntAct/BioGRID) [PMID 35140242]; TMEM70 (BioGRID) [PMID 32877691]; TNFRSF10A (BioGRID/HPRD) [PMID 11376335]; TNFRSF25 (BioGRID) [PMID 11376335]; TRA2A (IntAct/BioGRID) [PMID 26186194, 28514442, 33961781]; TRIM28 (BioGRID) [PMID 29955894]; TRIM67 (BioGRID) [PMID 36215168]; TRMT10B (IntAct/BioGRID) [PMID 26186194, 28514442, 33961781]; TRMT61B (IntAct/BioGRID) [PMID 29568061]; TRUB2 (BioGRID) [PMID 32877691]; TSFM (BioGRID) [PMID 32877691]; TUFM (BioGRID) [PMID 32877691]; U2AF2 (IntAct/BioGRID) [PMID 28514442]; UBC (BioGRID) [PMID 16196087]; UFL1 (BioGRID) [PMID 32807901]; VCP (BioGRID) [PMID 23443559]; VWA8 (BioGRID) [PMID 32877691]; WDFY2 (IntAct/BioGRID) [PMID 26186194, 28514442, 33961781]; WWP2 (BioGRID) [PMID 31048545]; XRN2 (BioGRID) [PMID 29395067].
DAP3 interacts with YBX1 (IntAct/BioGRID) [PMID 22118625, 25497084, 33961781]; YME1L1 (BioGRID) [PMID 22939629]; ZBTB2 (BioGRID) [PMID 33301849]; ZBTB47 (BioGRID) [PMID 33961781]; ZBTB48 (IntAct/BioGRID) [PMID 28514442, 33961781]; ZC3H18 (BioGRID) [PMID 29298432]; ZC3H3 (IntAct/BioGRID) [PMID 26186194, 28514442, 33961781]; ZC3HAV1 (BioGRID) [PMID 29395067]; ZEB1 (BioGRID) [PMID 34462429]; ZNF133 (IntAct/BioGRID) [PMID 28514442, 33961781]; ZNF17 (BioGRID) [PMID 33961781]; ZNF324B (IntAct/BioGRID) [PMID 28514442]; ZNF331 (IntAct/BioGRID) [PMID 28514442, 33961781]; ZNF346 (BioGRID) [PMID 33961781]; ZNF408 (IntAct/BioGRID) [PMID 28514442]; ZNF460 (BioGRID) [PMID 33961781]; ZNF485 (BioGRID) [PMID 33961781]; ZNF574 (BioGRID) [PMID 33961781]; ZNF707 (IntAct/BioGRID) [PMID 26186194, 28514442]; ZNF746 (BioGRID) [PMID 25315684]; ZNF775 (IntAct/BioGRID) [PMID 30021884]; ZNF777 (BioGRID) [PMID 33961781]; ZRANB1 (BioGRID) [PMID 35944360].
DAP3 is in a complex with AURKAIP1 (IntAct) [PMID 14681455, 25838379, 26789594, 27023846]; CHCHD1 (IntAct) [PMID 14681455, 25838379, 26789594, 27023846]; KGD4 (CORUM) [PMID 14681386]; LACTB (CORUM) [PMID 14681386]; MRPL1 (CORUM) [PMID 14681386]; MRPL10 (CORUM) [PMID 14681386]; MRPL11 (CORUM) [PMID 14681386]; MRPL12 (CORUM) [PMID 14681386]; MRPL13 (CORUM) [PMID 14681386]; MRPL14 (CORUM) [PMID 14681386]; MRPL15 (CORUM) [PMID 14681386]; MRPL16 (CORUM) [PMID 14681386]; MRPL17 (CORUM) [PMID 14681386]; MRPL18 (CORUM) [PMID 14681386]; MRPL19 (CORUM) [PMID 14681386]; MRPL2 (CORUM) [PMID 14681386]; MRPL20 (CORUM) [PMID 14681386]; MRPL21 (CORUM) [PMID 14681386]; MRPL22 (CORUM) [PMID 14681386]; MRPL23 (CORUM) [PMID 14681386]; MRPL24 (CORUM) [PMID 14681386]; MRPL27 (CORUM) [PMID 14681386]; MRPL28 (CORUM) [PMID 14681386]; MRPL3 (CORUM) [PMID 14681386]; MRPL30 (CORUM) [PMID 14681386].
DAP3 is in a complex with MRPL32 (CORUM) [PMID 14681386]; MRPL33 (CORUM) [PMID 14681386]; MRPL34 (CORUM) [PMID 14681386]; MRPL35 (CORUM) [PMID 14681386]; MRPL36 (CORUM) [PMID 14681386]; MRPL37 (CORUM) [PMID 14681386]; MRPL38 (CORUM) [PMID 14681386]; MRPL39 (CORUM) [PMID 14681386]; MRPL4 (CORUM) [PMID 14681386]; MRPL40 (CORUM) [PMID 14681386]; MRPL41 (CORUM) [PMID 14681386]; MRPL42 (CORUM) [PMID 14681386]; MRPL43 (CORUM) [PMID 14681386]; MRPL44 (CORUM) [PMID 14681386]; MRPL45 (CORUM) [PMID 14681386]; MRPL46 (CORUM) [PMID 14681386]; MRPL47 (CORUM) [PMID 14681386]; MRPL48 (CORUM) [PMID 14681386]; MRPL49 (CORUM) [PMID 14681386]; MRPL50 (CORUM) [PMID 14681386]; MRPL51 (CORUM) [PMID 14681386]; MRPL52 (CORUM) [PMID 14681386]; MRPL53 (CORUM) [PMID 14681386]; MRPL54 (CORUM) [PMID 14681386]; MRPL55 (CORUM) [PMID 14681386].
DAP3 is in a complex with MRPL9 (CORUM) [PMID 14681386]; MRPS10 (IntAct/CORUM) [PMID 14681386, 14681455, 25838379, 26789594, 27023846]; MRPS11 (IntAct/CORUM) [PMID 14681386, 14681455, 25838379, 26789594, 27023846]; MRPS12 (IntAct/CORUM) [PMID 14681386, 14681455, 25838379, 26789594, 27023846]; MRPS14 (IntAct/CORUM) [PMID 14681386, 14681455, 25838379, 26789594, 27023846]; MRPS15 (IntAct/CORUM) [PMID 14681386, 14681455, 25838379, 26789594, 27023846]; MRPS16 (IntAct/CORUM) [PMID 14681386, 14681455, 25838379, 26789594, 27023846]; MRPS17 (IntAct/CORUM) [PMID 14681386, 14681455, 25838379, 26789594, 27023846]; MRPS18A (CORUM) [PMID 14681386]; MRPS18B (IntAct/CORUM) [PMID 14681386, 14681455, 25838379, 26789594, 27023846]; MRPS18C (IntAct/CORUM) [PMID 14681386, 14681455, 25838379, 26789594, 27023846]; MRPS2 (IntAct/CORUM) [PMID 14681386, 14681455, 25838379, 26789594, 27023846]; MRPS21 (IntAct/CORUM) [PMID 14681386, 14681455, 25838379, 26789594, 27023846]; MRPS22 (IntAct/CORUM) [PMID 14681386, 14681455, 25838379, 26789594, 27023846]; MRPS23 (IntAct/CORUM) [PMID 14681386, 14681455, 25838379, 26789594, 27023846]; MRPS24 (IntAct/CORUM) [PMID 14681386, 14681455, 25838379, 26789594, 27023846]; MRPS25 (IntAct/CORUM) [PMID 14681386, 14681455, 25838379, 26789594, 27023846]; MRPS26 (IntAct/CORUM) [PMID 14681386, 14681455, 25838379, 26789594, 27023846]; MRPS27 (IntAct/CORUM) [PMID 14681386, 14681455, 25838379, 26789594, 27023846]; MRPS28 (IntAct/CORUM) [PMID 14681386, 14681455, 25838379, 26789594, 27023846]; MRPS30 (CORUM) [PMID 14681386]; MRPS31 (IntAct/CORUM) [PMID 14681386, 14681455, 25838379, 26789594, 27023846]; MRPS33 (IntAct/CORUM) [PMID 14681386, 14681455, 25838379, 26789594, 27023846]; MRPS34 (IntAct/CORUM) [PMID 14681386, 14681455, 25838379, 26789594, 27023846]; MRPS35 (IntAct/CORUM) [PMID 14681386, 14681455, 25838379, 26789594, 27023846].
DAP3 is in a complex with MRPS5 (IntAct/CORUM) [PMID 14681386, 14681455, 25838379, 26789594, 27023846]; MRPS6 (IntAct/CORUM) [PMID 14681386, 14681455, 25838379, 26789594, 27023846]; MRPS7 (IntAct/CORUM) [PMID 14681386, 14681455, 25838379, 26789594, 27023846]; MRPS9 (IntAct/CORUM) [PMID 14681386, 14681455, 25838379, 26789594, 27023846]; PTCD3 (IntAct) [PMID 14681455, 25838379, 26789594, 27023846].